microRNA set: FAM182B
Species: Homo sapiens
Database: miEAA, miRTarBase mature

microRNAs (14):
- hsa-miR-379-3p
- hsa-miR-6868-5p
- hsa-miR-4495
- hsa-miR-4720-5p
- hsa-miR-1277-5p
- hsa-miR-3128
- hsa-miR-190a-3p
- hsa-miR-380-3p
- hsa-miR-411-3p
- hsa-miR-215-5p
- hsa-miR-192-5p
- hsa-miR-4799-3p
- hsa-miR-5011-5p
- hsa-miR-5588-5p
